Organism: Saccharomyces cerevisiae S288C
Source: Saccharomyces Genome Database phenotype annotations

Genes whose perturbation gives this phenotype (16):
- HRQ1 (ATP-dependent 3'-5' DNA helicase): null, classical genetics, Diepoxybutane induces DNA inter-strand crosslinks PMID:32371399; reduction of function, classical genetics, Diepoxybutane induces DNA inter-strand crosslinks PMID:32371399; null, classical genetics, DEB sensitive PMID:40994099; 1 more
- PSO2 (DNA cross-link repair protein PSO2): null, classical genetics, Diepoxybutane induces DNA inter-strand crosslinks PMID:32371399; reduction of function, classical genetics, Diepoxybutane induces DNA inter-strand crosslinks PMID:32371399
- RAD1 (ssDNA endodeoxyribonuclease RAD1): null, classical genetics, sensitive PMID:368573; reduction of function, classical genetics, super sensitive PMID:368573
- RAD10 (DNA repair protein RAD10): null, classical genetics, sensitive PMID:368573
- RAD14 (DNA repair protein RAD14): null, classical genetics, slightly sensitive PMID:368573
- RAD16 (DNA repair protein RAD16): null, classical genetics, slightly sensitive PMID:368573
- RAD17 (Rad17p): null, classical genetics, super sensitive PMID:368573
- RAD18 (E3 ubiquitin-protein ligase RAD18): reduction of function, classical genetics, super sensitive PMID:368573
- RAD2 (ssDNA endodeoxyribonuclease RAD2): null, classical genetics, super sensitive PMID:368573
- RAD3 (TFIIH/NER complex ATP-dependent 5'-3' DNA helicase subunit RAD3): null, classical genetics, super sensitive PMID:368573; null, classical genetics PMID:765799
- RAD4 (Rad4p): null, classical genetics, strongly sensitive PMID:368573
- RAD5 (DNA helicase RAD5): null, classical genetics, slightly sensitive PMID:368573
- RAD6 (E2 ubiquitin-conjugating protein RAD6): null, classical genetics, super sensitive PMID:368573; null, classical genetics PMID:765799
- RAD7 (UV-damaged DNA-binding protein RAD7): null, classical genetics, slightly sensitive PMID:368573
- RAD9 (chromatin-binding protein RAD9): null, classical genetics, strongly sensitive PMID:368573
- SGS1 (ATP-dependent DNA helicase SGS1): null, classical genetics, Diepoxybutane induces DNA inter-strand crosslinks PMID:32371399

Phenotype: resistance to chemicals: decreased (diepoxybutane)
Parent terms: is a resistance to chemicals: decreased
